# neurotrophin signaling pathway

Organism: Drosophila melanogaster
Source: Gene Ontology annotations
Aspect: biological process
Evidence codes: IEA electronic annotation

The series of molecular signals initiated by neurotrophin binding to its receptor on the surface of a target cell, and ending with the regulation of a downstream cellular process, e.g. transcription. Neurotrophins are a family of secreted growth factors that induce the survival, development, and function of neurons.

Genes annotated directly (3):
- kek6 (kekkon 6): involved in, IEA
- Toll-6 (Toll-6): involved in, IEA
- Toll-7 (Toll-7): involved in, IEA

Further genes annotated to more specific terms (2):
- PRAS40 (Proline-rich Akt substrate 40 kDa)
- Arms (Ankyrin repeat-rich membrane spanning)

Identifier: GO:0038179
Synonyms: neurotrophin receptor signaling pathway
Parent terms: is a cell surface receptor signaling pathway; part of cellular response to growth factor stimulus
Child terms with annotated genes: nerve growth factor signaling pathway (1); neurotrophin TRK receptor signaling pathway (1)
